Organism: Schizosaccharomyces pombe
Source: PomBase single-locus phenotype annotations

Genes whose perturbation gives this phenotype (3):
- epe1 (Jmjc domain-containing protein Epe1): epe1delta (deletion, Substance quantification) PMID:28600551
- ssp1 (calcium/calmodulin-dependent (CaMKK) protein kinase Ssp1): ssp1delta (deletion, Substance quantification) PMID:28600551
- ssp2 (AMP-activated serine/threonine-protein kinase catalytic subunit Ssp2): ssp2delta (deletion, Substance quantification) PMID:28600551

Phenotype: decreased cellular acetyl-CoA level
A cell phenotype observed in the vegetative growth phase of the life cycle in which the amount of acetyl-CoA measured in the cell is lower than normal.
Identifier: FYPO:0006712
Synonyms: decreased cellular acetyl-CoA level during vegetative growth; reduced cellular acetyl-CoA level
Parent terms: is a decreased level of substance in cell during vegetative growth
